Gene set: HUH7 LIVER
Species: Homo sapiens
Database: Enrichr library Cancer Cell Line Encyclopedia
Set type: genes highly expressed in a cancer cell line relative to other lines
Resource: https://portals.broadinstitute.org/ccle/home

Genes (290):
A1CF A2M ABCC6 ABCG5 ABCG8 ACADL ACSS3 ACTA1 ACTN3 ADGRD1 ADH6 ADORA2A-AS1 AFM AFP AGT AGTR1 AGXT2 AHSG AKR1D1 ALB ALDH8A1 AMBP AMT ANGPTL3 AP4S1
APOA1 APOA2 APOB APOC1 APOC3 APOE APOH APOM AQP10 ARG1 ARHGAP5 ARSL ASGR1 ASGR2 ATP2B2 B3GNT1 BHMT BLTP3B BMP2 BRDT BRMS1 C2 C2orf72 C4BPA C5
C6 C8A C8B CA5A CCDC141 CCL20 CCN6 CCR6 CCS CDO1 CER1 CFHR2 CHST13 CHST9 CIDEB CLDN6 CLEC2L CLP1 COL2A1 CPB2 CPN1 CPN2 CREB3L3 CXCL6 CYP19A1
CYP26B1 CYP3A7 DCAF4L2 DCHS2 DLK1 DPP3 DTD2 DUSP9 DYNLT5 ELP1 ENPP1 EPB41L5 EPO EXOC3L4 F10 F13B F2 F5 F7 FABP1 FAM151A FAM162B FBXL21P FETUB FGA
FGB FGF19 FGFR4 FGG FGL1 FMO1 FOLH1 FOXA3 FURIN G2E3 GABRA2 GABRB1 GAMT GAS2 GATA4 GBA3 GC GCNT4 GLTPD2 GLUD2 GLYCTK GNAT2 GPC3 GRM3 GYG2
GZMK H1-1 H3C3 HABP2 HAMP HCN4 HEATR5A HECTD1 HGD HJV HNF1A HNF4A HNMT HP HPR HPX HRG ICA1L IGDCC3 IGSF1 ISX ITIH1 ITIH2 KANK4 KCNJ8
KDM2A KLB KNG1 KRT222 LECT2 LGALS2 LGSN LIN28B LIN7A LINC00189 LINC00261 LIPC LOC100128893 LOC100144602 LOC389332 LOC643783 LYVE1 MAB21L2 MAOB MASP1 MATN3 MBL2 MBNL3 MED19 MEP1A
MGC12916 MIA2 MRPL11 MT1G MTTP MUC15 MVD MYL7 NAALAD2 NAT8 NPPB NR0B2 NR1H4 NR5A2 NTS NUBPL ONECUT1 ORM1 ORM2 PAH PAK5 PAQR9 PC PCAT4 PCDH17
PCDHB3 PCSK6 PDE3A PLA2G12B PLG PLPPR1 PON1 PPP1R3A PROC PROM1 PROX1 PROZ PURG RALYL RBP2 RBP4 RBP5 RCE1 RELN RGN RPS6KA3 SARDH SCFD1 SCN9A SDHAF2
SERPINA1 SERPINA10 SERPINA4 SERPINA5 SERPINA6 SERPINC1 SERPIND1 SERPINF2 SERPING1 SFXN5 SHC2 SLC13A5 SLC17A2 SLC17A8 SLC19A3 SLC22A9 SLC25A18 SLC29A2 SLC2A2 SLC30A10 SLC38A11 SLC38A3 SLC38A4 SLC39A14 SLC39A5
SLC51B SLC5A9 SLC6A19 SLC7A10 SLCO4C1 SOAT2 SPATA45 SPINK1 SPTLC3 STRN3 SULT1C4 SULT1E1 SULT2A1 SYTL5 TAFA4 TERB2 TF THBS4 TM4SF5 TMEM140 TMEM141 TMEM37 TMEM86B TTR UBD
UCP1 UGT2B4 USP46 VIL1 VSNL1 VTN VWCE WDR72 XK XYLB YIF1A ZCCHC4 ZIC1 ZNF444 ZNF852
